Organism: Drosophila melanogaster
Source: FlyEnrichr library GO Biological Process GeneRIF Predicted zscore
Set type: genes predicted for the term from their co-expression with genes already linked to it

Genes (67):
Als2 Apc babo Bruce cher cora Csk Dcr-1 Dhc64C DIP2 dl Dys egl eIF4G1 enok Itpr Kdm2 ken kibra kis kst l(2)gd1 larp mask mbc
Mbs mld mop msps Myo31DF PAPLA1 par-1 Patronin Pi3K92E Pld poe pps Ptp4E puc Rbcn-3A rhea RhoGEF2 rictor rno Sara Scm scrib Sec16 shn shot
Sik3 sima Sin3A sktl Slik Sos spen spg Su(dx) subdued tay mTor trio trr tud Vps13 wts

Gene list: metal ion homeostasis (GO:0055065)
